Organism: Xenopus tropicalis
Source: Gene Ontology annotations
Aspect: biological process
Evidence codes: IBA biological aspect of ancestor; IEA electronic annotation

Genes annotated directly (2):
- tpcn1 (two pore segment channel 1): acts upstream of or within, IEA
- tpcn2 (two pore segment channel 2): involved in, IBA

Further genes annotated to more specific terms (1):
- siglec1 (sialic acid binding Ig like lectin 1)

GO term: endocytosis involved in viral entry into host cell
Any endocytosis that is involved in the uptake of a virus into a host cell.
Identifier: GO:0075509
Synonyms: viral penetration via endocytosis followed by endosome disruption; virus endocytosis by host
Parent terms: is a symbiont entry into host cell
Child terms with annotated genes: receptor-mediated endocytosis of virus by host cell (1)
